TRIM28
Homo sapiens, Enrichr library BioPlex 2017

Set type: proteins that physically interact with the named protein or belong to its complex
Resource: http://bioplex.hms.harvard.edu/

Genes (57):
KRABD5, ZNF708, ZNF624, ZNF33A, ZNF721, ZNF30, ZNF28, ZNF573, ZNF195, ZNF331, ZNF621, ZNF416, ZNF747, ZNF732, ZNF738, ZNF85, ZNF264, ZNF268, ZIM2, ZNF764, ZNF250, ZNF620, ZNF223, ZNF432, ZNF707,
ZNF320, ZNF84, ZNF616, ZNF766, ZNF77, ZNF112, CBX5, CBX1, ZNF33B, ZNF517, ZNF785, POGK, ZNF274, ZNF701, ZNF254, ZNF19, ZNF354A, ZNF695, ZNF845, ZNF595, ZNF829, ZNF114, ZNF354C, ZNF585B, ZNF267,
ZNF658, ZNF324B, ZNF273, ZFP1, ZNF445, ZNF669, ZNF460
